root endodermis, root (part 4 of 4)
Oryza sativa, Plant Cell Marker DataBase

Plant Ontology: PO:0005059
Tissue: root

Markers, scrna-seq evidence, continued:
LOC_Os07g47030, LOC_Os07g47201, LOC_Os07g47340, LOC_Os07g47380, LOC_Os07g47480, LOC_Os07g47580, LOC_Os07g47640, LOC_Os07g47670.1, LOC_Os07g47700, LOC_Os07g47710, LOC_Os07g47750, LOC_Os07g47780, LOC_Os07g47790.1, LOC_Os07g47820, LOC_Os07g47860, LOC_Os07g47990, LOC_Os07g47990.1, LOC_Os07g48010, LOC_Os07g48020, LOC_Os07g48244, LOC_Os07g48280, LOC_Os07g48320, LOC_Os07g48490, LOC_Os07g48510, LOC_Os07g48550,
LOC_Os07g48570, LOC_Os07g48620, LOC_Os07g48710, LOC_Os07g48780, LOC_Os07g48810, LOC_Os07g49030, LOC_Os07g49110, LOC_Os07g49114, LOC_Os07g49300, LOC_Os07g49390, LOC_Os07g49400, LOC_Os08g01070, LOC_Os08g01090, LOC_Os08g01100, LOC_Os08g01160, LOC_Os08g01180, LOC_Os08g01350, LOC_Os08g01360, LOC_Os08g01370, LOC_Os08g01380, LOC_Os08g01420, LOC_Os08g01660, LOC_Os08g01670, LOC_Os08g01760, LOC_Os08g01859,
LOC_Os08g01910, LOC_Os08g02080, LOC_Os08g02120, LOC_Os08g02340, LOC_Os08g02360, LOC_Os08g02400, LOC_Os08g02410, LOC_Os08g02490, LOC_Os08g02540, LOC_Os08g02550, LOC_Os08g02630, LOC_Os08g02640, LOC_Os08g02690, LOC_Os08g02840, LOC_Os08g02850, LOC_Os08g03290, LOC_Os08g03290.1, LOC_Os08g03360, LOC_Os08g03370, LOC_Os08g03519, LOC_Os08g03550, LOC_Os08g03584, LOC_Os08g03640, LOC_Os08g03990, LOC_Os08g04010,
LOC_Os08g04090, LOC_Os08g04150, LOC_Os08g04230, LOC_Os08g04250, LOC_Os08g04280, LOC_Os08g04360, LOC_Os08g04370, LOC_Os08g04390, LOC_Os08g04440, LOC_Os08g04460, LOC_Os08g04470, LOC_Os08g04790, LOC_Os08g05490, LOC_Os08g05530, LOC_Os08g05570, LOC_Os08g05630, LOC_Os08g05640, LOC_Os08g05660, LOC_Os08g05830, LOC_Os08g05910, LOC_Os08g06020, LOC_Os08g06040, LOC_Os08g06140, LOC_Os08g06210, LOC_Os08g06230,
LOC_Os08g06240, LOC_Os08g06330, LOC_Os08g06360, LOC_Os08g06430, LOC_Os08g06520, LOC_Os08g06550, LOC_Os08g06550.1, LOC_Os08g06600, LOC_Os08g06880, LOC_Os08g06885, LOC_Os08g07300, LOC_Os08g07620, LOC_Os08g07774, LOC_Os08g07880, LOC_Os08g08040, LOC_Os08g08190, LOC_Os08g08205, LOC_Os08g08360, LOC_Os08g08570, LOC_Os08g08592, LOC_Os08g08860, LOC_Os08g09180, LOC_Os08g09190, LOC_Os08g09200, LOC_Os08g09210,
LOC_Os08g09250, LOC_Os08g09350, LOC_Os08g09940, LOC_Os08g10020, LOC_Os08g10030, LOC_Os08g10350, LOC_Os08g10400, LOC_Os08g10480, LOC_Os08g10500, LOC_Os08g10510, LOC_Os08g10570, LOC_Os08g10608, LOC_Os08g10649, LOC_Os08g11450, LOC_Os08g12680, LOC_Os08g13280, LOC_Os08g13430, LOC_Os08g13690, LOC_Os08g13699, LOC_Os08g13710, LOC_Os08g13795, LOC_Os08g13840, LOC_Os08g14440, LOC_Os08g14450, LOC_Os08g14580,
LOC_Os08g14860, LOC_Os08g14880, LOC_Os08g15204, LOC_Os08g15296, LOC_Os08g15322, LOC_Os08g16130, LOC_Os08g16480, LOC_Os08g16559, LOC_Os08g16570, LOC_Os08g16600, LOC_Os08g16830, LOC_Os08g16840, LOC_Os08g16880, LOC_Os08g16930, LOC_Os08g17060, LOC_Os08g17160, LOC_Os08g17294, LOC_Os08g17500, LOC_Os08g19374, LOC_Os08g19610, LOC_Os08g19670, LOC_Os08g19670.1, LOC_Os08g19850, LOC_Os08g19980, LOC_Os08g20270,
LOC_Os08g20680, LOC_Os08g21660, LOC_Os08g21760, LOC_Os08g21840, LOC_Os08g22354, LOC_Os08g22852, LOC_Os08g23110, LOC_Os08g23140, LOC_Os08g23180, LOC_Os08g23410, LOC_Os08g23680, LOC_Os08g23710, LOC_Os08g23730, LOC_Os08g23810, LOC_Os08g24182, LOC_Os08g24946, LOC_Os08g25010, LOC_Os08g25090, LOC_Os08g25390, LOC_Os08g25460, LOC_Os08g25590, LOC_Os08g25624, LOC_Os08g25734, LOC_Os08g25799, LOC_Os08g26870,
LOC_Os08g27010, LOC_Os08g27070, LOC_Os08g27090, LOC_Os08g27720, LOC_Os08g27850, LOC_Os08g28190, LOC_Os08g28214, LOC_Os08g28230, LOC_Os08g28840, LOC_Os08g29100, LOC_Os08g29110, LOC_Os08g29370, LOC_Os08g29590, LOC_Os08g29600, LOC_Os08g29650, LOC_Os08g29669, LOC_Os08g29720, LOC_Os08g30370, LOC_Os08g30480, LOC_Os08g30554, LOC_Os08g30719, LOC_Os08g30730, LOC_Os08g30790, LOC_Os08g30810, LOC_Os08g31090.1,
LOC_Os08g31228, LOC_Os08g31410, LOC_Os08g31510, LOC_Os08g31569, LOC_Os08g31810, LOC_Os08g31940, LOC_Os08g31950, LOC_Os08g32090, LOC_Os08g32130, LOC_Os08g32660, LOC_Os08g32690, LOC_Os08g32850, LOC_Os08g32930, LOC_Os08g33100, LOC_Os08g33120, LOC_Os08g33140, LOC_Os08g33210, LOC_Os08g33340, LOC_Os08g33370.1, LOC_Os08g33380, LOC_Os08g33390, LOC_Os08g33440, LOC_Os08g33460, LOC_Os08g33540, LOC_Os08g33630,
LOC_Os08g33640, LOC_Os08g33650, LOC_Os08g33680, LOC_Os08g33710, LOC_Os08g33720, LOC_Os08g33810, LOC_Os08g33820, LOC_Os08g33920, LOC_Os08g34210, LOC_Os08g34290, LOC_Os08g34340, LOC_Os08g34480, LOC_Os08g34500, LOC_Os08g34800, LOC_Os08g34900, LOC_Os08g35160, LOC_Os08g35190, LOC_Os08g35590, LOC_Os08g35630, LOC_Os08g35710, LOC_Os08g35740, LOC_Os08g35760, LOC_Os08g35860, LOC_Os08g36140, LOC_Os08g36170,
LOC_Os08g36310, LOC_Os08g36480, LOC_Os08g36580, LOC_Os08g36790, LOC_Os08g36910, LOC_Os08g36980, LOC_Os08g37140, LOC_Os08g37310, LOC_Os08g37320, LOC_Os08g37370, LOC_Os08g37444, LOC_Os08g37490, LOC_Os08g37600, LOC_Os08g37660, LOC_Os08g37690, LOC_Os08g37764, LOC_Os08g37800, LOC_Os08g37840, LOC_Os08g37940, LOC_Os08g37960, LOC_Os08g38010, LOC_Os08g38086, LOC_Os08g38220, LOC_Os08g38270, LOC_Os08g38580,
LOC_Os08g38600, LOC_Os08g38710, LOC_Os08g38720, LOC_Os08g38890, LOC_Os08g38910, LOC_Os08g39120, LOC_Os08g39270, LOC_Os08g39290, LOC_Os08g39300, LOC_Os08g39330, LOC_Os08g39350, LOC_Os08g39420, LOC_Os08g39500, LOC_Os08g39810, LOC_Os08g39820, LOC_Os08g39850, LOC_Os08g39890, LOC_Os08g39930, LOC_Os08g40100, LOC_Os08g40110, LOC_Os08g40160, LOC_Os08g40170, LOC_Os08g40190, LOC_Os08g40200, LOC_Os08g40230,
LOC_Os08g40250, LOC_Os08g40280, LOC_Os08g40450, LOC_Os08g40510, LOC_Os08g40530, LOC_Os08g40560, LOC_Os08g40570, LOC_Os08g40580, LOC_Os08g40590, LOC_Os08g40610, LOC_Os08g40620, LOC_Os08g40680, LOC_Os08g40790, LOC_Os08g40850, LOC_Os08g40900, LOC_Os08g40919, LOC_Os08g41100, LOC_Os08g41210, LOC_Os08g41250, LOC_Os08g41300, LOC_Os08g41400, LOC_Os08g41810, LOC_Os08g41830, LOC_Os08g41880, LOC_Os08g41910,
LOC_Os08g41990, LOC_Os08g42000, LOC_Os08g42040, LOC_Os08g42050, LOC_Os08g42210, LOC_Os08g42320, LOC_Os08g42370, LOC_Os08g42380, LOC_Os08g42410, LOC_Os08g42540, LOC_Os08g42560, LOC_Os08g42580, LOC_Os08g42590, LOC_Os08g42640, LOC_Os08g42730, LOC_Os08g42910, LOC_Os08g42920, LOC_Os08g43040, LOC_Os08g43090, LOC_Os08g43190, LOC_Os08g43300, LOC_Os08g43320, LOC_Os08g43370, LOC_Os08g43470, LOC_Os08g43540,
LOC_Os08g43550, LOC_Os08g43560, LOC_Os08g43580, LOC_Os08g44010, LOC_Os08g44015, LOC_Os08g44210, LOC_Os08g44280, LOC_Os08g44290, LOC_Os08g44320, LOC_Os08g44370, LOC_Os08g44380, LOC_Os08g44420, LOC_Os08g44450, LOC_Os08g44460, LOC_Os08g44470, LOC_Os08g44480, LOC_Os08g44520, LOC_Os08g44530, LOC_Os08g44650, LOC_Os08g44680, LOC_Os08g44750, LOC_Os08g44770, LOC_Os08g44810, LOC_Os08g44860, LOC_Os08g44930,
LOC_Os08g44950, LOC_Os08g45040, LOC_Os08g45140, LOC_Os08g45160, LOC_Os08g45180, LOC_Os08g45190, LOC_Os08g45220, LOC_Os09g00999, LOC_Os09g01000, LOC_Os09g01600, LOC_Os09g01630, LOC_Os09g01690, LOC_Os09g02214, LOC_Os09g02700, LOC_Os09g02810, LOC_Os09g02814, LOC_Os09g04160, LOC_Os09g04670, LOC_Os09g04680, LOC_Os09g04720, LOC_Os09g04730, LOC_Os09g04790, LOC_Os09g04810, LOC_Os09g05020, LOC_Os09g06560,
LOC_Os09g06740, LOC_Os09g06770, LOC_Os09g06970, LOC_Os09g07154, LOC_Os09g07160, LOC_Os09g07320, LOC_Os09g07480, LOC_Os09g07570, LOC_Os09g07614, LOC_Os09g07800, LOC_Os09g07820, LOC_Os09g07830, LOC_Os09g08390, LOC_Os09g08430, LOC_Os09g08890, LOC_Os09g09360, LOC_Os09g10201, LOC_Os09g10204, LOC_Os09g10274, LOC_Os09g10600, LOC_Os09g10720, LOC_Os09g10750, LOC_Os09g10760, LOC_Os09g10820, LOC_Os09g10910,
LOC_Os09g10940, LOC_Os09g11240, LOC_Os09g11250, LOC_Os09g11450, LOC_Os09g11510, LOC_Os09g12290, LOC_Os09g12500, LOC_Os09g12540, LOC_Os09g12600, LOC_Os09g12780, LOC_Os09g13570, LOC_Os09g13600, LOC_Os09g13740, LOC_Os09g14510, LOC_Os09g14520, LOC_Os09g15044, LOC_Os09g15284, LOC_Os09g15330, LOC_Os09g15430, LOC_Os09g15560, LOC_Os09g15760, LOC_Os09g15770, LOC_Os09g15810, LOC_Os09g15820, LOC_Os09g16510,
LOC_Os09g16760, LOC_Os09g17146, LOC_Os09g17152, LOC_Os09g17600, LOC_Os09g17620, LOC_Os09g17680, LOC_Os09g17740, LOC_Os09g19274, LOC_Os09g19734, LOC_Os09g19830, LOC_Os09g19940, LOC_Os09g19952, LOC_Os09g19970, LOC_Os09g20000, LOC_Os09g20010, LOC_Os09g20024, LOC_Os09g20150, LOC_Os09g20420, LOC_Os09g20579, LOC_Os09g20590, LOC_Os09g20660, LOC_Os09g20820, LOC_Os09g20830, LOC_Os09g20860, LOC_Os09g20900,
LOC_Os09g21110, LOC_Os09g21370, LOC_Os09g21460, LOC_Os09g21470, LOC_Os09g21740, LOC_Os09g23160, LOC_Os09g23280, LOC_Os09g23334, LOC_Os09g23360, LOC_Os09g23380, LOC_Os09g23620, LOC_Os09g23720, LOC_Os09g23894, LOC_Os09g24200, LOC_Os09g24260, LOC_Os09g24540, LOC_Os09g24690, LOC_Os09g24710, LOC_Os09g24910, LOC_Os09g25060, LOC_Os09g25314, LOC_Os09g25330, LOC_Os09g25460, LOC_Os09g25580, LOC_Os09g25620,
LOC_Os09g25710, LOC_Os09g25720, LOC_Os09g25850, LOC_Os09g25934, LOC_Os09g26190, LOC_Os09g26540, LOC_Os09g26610, LOC_Os09g26650, LOC_Os09g26670, LOC_Os09g26670.1, LOC_Os09g26730, LOC_Os09g26800, LOC_Os09g26830, LOC_Os09g26880, LOC_Os09g26910, LOC_Os09g26960, LOC_Os09g27030, LOC_Os09g27030.1, LOC_Os09g27040, LOC_Os09g27070, LOC_Os09g27140, LOC_Os09g27230, LOC_Os09g27240, LOC_Os09g27420, LOC_Os09g27690,
LOC_Os09g27734, LOC_Os09g27820, LOC_Os09g27860, LOC_Os09g27950, LOC_Os09g27960, LOC_Os09g28019, LOC_Os09g28050, LOC_Os09g28160, LOC_Os09g28480, LOC_Os09g28510, LOC_Os09g28590, LOC_Os09g28690, LOC_Os09g28910, LOC_Os09g29060, LOC_Os09g29070, LOC_Os09g29080, LOC_Os09g29100, LOC_Os09g29200, LOC_Os09g29270, LOC_Os09g29380, LOC_Os09g29460, LOC_Os09g29470, LOC_Os09g29480, LOC_Os09g29510, LOC_Os09g29690,
LOC_Os09g29780, LOC_Os09g29840, LOC_Os09g29970, LOC_Os09g30140, LOC_Os09g30160, LOC_Os09g30340, LOC_Os09g30400, LOC_Os09g30410, LOC_Os09g30412.1, LOC_Os09g30490, LOC_Os09g31031, LOC_Os09g31080, LOC_Os09g31080.1, LOC_Os09g31180, LOC_Os09g31260, LOC_Os09g31310, LOC_Os09g31466, LOC_Os09g31478, LOC_Os09g31490, LOC_Os09g31970, LOC_Os09g32010, LOC_Os09g32090, LOC_Os09g32150, LOC_Os09g32169, LOC_Os09g32240,
LOC_Os09g32250, LOC_Os09g32274, LOC_Os09g32320, LOC_Os09g32330, LOC_Os09g32430, LOC_Os09g32500, LOC_Os09g32520, LOC_Os09g32526, LOC_Os09g32532, LOC_Os09g32610, LOC_Os09g32650, LOC_Os09g32670, LOC_Os09g32680, LOC_Os09g32800, LOC_Os09g32810, LOC_Os09g32820, LOC_Os09g32964, LOC_Os09g32968, LOC_Os09g32976, LOC_Os09g33480, LOC_Os09g33500, LOC_Os09g33520, LOC_Os09g33559, LOC_Os09g33670, LOC_Os09g33810,
LOC_Os09g33860, LOC_Os09g33870, LOC_Os09g33882, LOC_Os09g33930, LOC_Os09g33950, LOC_Os09g33986, LOC_Os09g34060, LOC_Os09g34190, LOC_Os09g34230, LOC_Os09g34250, LOC_Os09g34310, LOC_Os09g34340, LOC_Os09g34850, LOC_Os09g34900, LOC_Os09g34960, LOC_Os09g35670, LOC_Os09g35680, LOC_Os09g35690, LOC_Os09g35730, LOC_Os09g35760, LOC_Os09g35810, LOC_Os09g35850, LOC_Os09g35880, LOC_Os09g35900, LOC_Os09g35920,
LOC_Os09g35970, LOC_Os09g36040, LOC_Os09g36190, LOC_Os09g36220, LOC_Os09g36270, LOC_Os09g36280, LOC_Os09g36290, LOC_Os09g36350, LOC_Os09g36360, LOC_Os09g36450, LOC_Os09g36490, LOC_Os09g36670, LOC_Os09g36710, LOC_Os09g36860, LOC_Os09g36900, LOC_Os09g36976, LOC_Os09g36990, LOC_Os09g37000, LOC_Os09g37006, LOC_Os09g37020, LOC_Os09g37310, LOC_Os09g37330, LOC_Os09g37600, LOC_Os09g37700, LOC_Os09g37910,
LOC_Os09g37976, LOC_Os09g38020, LOC_Os09g38110, LOC_Os09g38320, LOC_Os09g38330, LOC_Os09g38400, LOC_Os09g38510, LOC_Os09g38540, LOC_Os09g38560, LOC_Os09g38560.1, LOC_Os09g38740, LOC_Os09g38910, LOC_Os09g39180, LOC_Os09g39240, LOC_Os09g39350, LOC_Os09g39380, LOC_Os09g39390, LOC_Os09g39400, LOC_Os09g39430, LOC_Os09g39440, LOC_Os09g39474, LOC_Os09g39490, LOC_Os09g39500, LOC_Os09g39540, LOC_Os09g39550,
LOC_Os09g39594, LOC_Os09g39670, LOC_Os09g39680, LOC_Os09g39780, LOC_Os09g39940, LOC_Os09g39980, LOC_Os10g01100, LOC_Os10g01550, LOC_Os10g01844, LOC_Os10g02270, LOC_Os10g02350, LOC_Os10g02770, LOC_Os10g03540, LOC_Os10g03850, LOC_Os10g03855, LOC_Os10g03910, LOC_Os10g03930, LOC_Os10g04580, LOC_Os10g05230, LOC_Os10g05600, LOC_Os10g05660, LOC_Os10g05940, LOC_Os10g05970, LOC_Os10g05980, LOC_Os10g05990,
LOC_Os10g06000, LOC_Os10g06510, LOC_Os10g06540, LOC_Os10g06610, LOC_Os10g06680, LOC_Os10g06690, LOC_Os10g07080, LOC_Os10g07440, LOC_Os10g07450, LOC_Os10g08540, LOC_Os10g08550.1, LOC_Os10g08580, LOC_Os10g08780, LOC_Os10g08879, LOC_Os10g08930, LOC_Os10g09240, LOC_Os10g09684, LOC_Os10g09870, LOC_Os10g10244, LOC_Os10g10434, LOC_Os10g11022, LOC_Os10g11110, LOC_Os10g11140, LOC_Os10g11260, LOC_Os10g11889,
LOC_Os10g12300, LOC_Os10g13550, LOC_Os10g13836, LOC_Os10g14011, LOC_Os10g14180, LOC_Os10g15164, LOC_Os10g17260, LOC_Os10g17280, LOC_Os10g17454, LOC_Os10g18340, LOC_Os10g18364, LOC_Os10g18890, LOC_Os10g19334, LOC_Os10g19910, LOC_Os10g19970, LOC_Os10g20090, LOC_Os10g20230, LOC_Os10g20250, LOC_Os10g20310, LOC_Os10g20450, LOC_Os10g20600, LOC_Os10g20630, LOC_Os10g21020, LOC_Os10g21230, LOC_Os10g21266,
LOC_Os10g21310, LOC_Os10g21346, LOC_Os10g21396, LOC_Os10g21560, LOC_Os10g21800, LOC_Os10g22100, LOC_Os10g22170, LOC_Os10g22330, LOC_Os10g22410, LOC_Os10g22430, LOC_Os10g22460, LOC_Os10g22590.1, LOC_Os10g22750, LOC_Os10g23100, LOC_Os10g23204, LOC_Os10g23220, LOC_Os10g24020, LOC_Os10g24900, LOC_Os10g25090, LOC_Os10g25210, LOC_Os10g25550, LOC_Os10g25780, LOC_Os10g25830, LOC_Os10g26130, LOC_Os10g26540.1,
LOC_Os10g26640, LOC_Os10g26660, LOC_Os10g26690, LOC_Os10g26834, LOC_Os10g27174, LOC_Os10g27190, LOC_Os10g28230, LOC_Os10g28350, LOC_Os10g28360, LOC_Os10g28410, LOC_Os10g28610, LOC_Os10g28630, LOC_Os10g28640, LOC_Os10g29502, LOC_Os10g29514, LOC_Os10g29530, LOC_Os10g29660, LOC_Os10g30054, LOC_Os10g30080, LOC_Os10g30190, LOC_Os10g30300, LOC_Os10g30420, LOC_Os10g30640, LOC_Os10g30790, LOC_Os10g30850,
LOC_Os10g30870, LOC_Os10g30944, LOC_Os10g31000, LOC_Os10g31030, LOC_Os10g31420, LOC_Os10g31520, LOC_Os10g31790, LOC_Os10g31810, LOC_Os10g31900, LOC_Os10g31940, LOC_Os10g31950, LOC_Os10g32400, LOC_Os10g32520, LOC_Os10g32550, LOC_Os10g32680, LOC_Os10g32710, LOC_Os10g32730, LOC_Os10g32820, LOC_Os10g32870, LOC_Os10g32880, LOC_Os10g32920, LOC_Os10g32930, LOC_Os10g32970, LOC_Os10g33270, LOC_Os10g33450,
LOC_Os10g33540, LOC_Os10g33720, LOC_Os10g33790, LOC_Os10g33800, LOC_Os10g33810, LOC_Os10g33970, LOC_Os10g34180, LOC_Os10g34200, LOC_Os10g34350, LOC_Os10g34370, LOC_Os10g34520, LOC_Os10g34540, LOC_Os10g34590, LOC_Os10g34670, LOC_Os10g34750, LOC_Os10g34795, LOC_Os10g34802, LOC_Os10g34803, LOC_Os10g35090, LOC_Os10g35100, LOC_Os10g35110.1, LOC_Os10g35130, LOC_Os10g35190, LOC_Os10g35370, LOC_Os10g35460,
LOC_Os10g35480, LOC_Os10g35520, LOC_Os10g35550, LOC_Os10g35570, LOC_Os10g35580, LOC_Os10g35670, LOC_Os10g35690, LOC_Os10g35770, LOC_Os10g35810, LOC_Os10g35850, LOC_Os10g35870, LOC_Os10g35980, LOC_Os10g36250, LOC_Os10g36260, LOC_Os10g36340, LOC_Os10g36350, LOC_Os10g36470, LOC_Os10g36480, LOC_Os10g36650, LOC_Os10g36650.1, LOC_Os10g36660, LOC_Os10g36690, LOC_Os10g36760, LOC_Os10g36780, LOC_Os10g36860,
LOC_Os10g37110, LOC_Os10g37180, LOC_Os10g37210, LOC_Os10g37330, LOC_Os10g37340, LOC_Os10g37350, LOC_Os10g37410, LOC_Os10g37420, LOC_Os10g37430, LOC_Os10g37570, LOC_Os10g37640, LOC_Os10g37660, LOC_Os10g37670, LOC_Os10g37690, LOC_Os10g37710, LOC_Os10g37730, LOC_Os10g37760, LOC_Os10g38030, LOC_Os10g38060, LOC_Os10g38080, LOC_Os10g38206, LOC_Os10g38489, LOC_Os10g38630, LOC_Os10g38940, LOC_Os10g38980,
LOC_Os10g39120, LOC_Os10g39170, LOC_Os10g39220, LOC_Os10g39420, LOC_Os10g39470, LOC_Os10g39520, LOC_Os10g39710, LOC_Os10g39760, LOC_Os10g39770, LOC_Os10g39810, LOC_Os10g39820, LOC_Os10g39900, LOC_Os10g39920, LOC_Os10g39930, LOC_Os10g40110, LOC_Os10g40360, LOC_Os10g40410, LOC_Os10g40480, LOC_Os10g40510.1, LOC_Os10g40540, LOC_Os10g40570, LOC_Os10g40614, LOC_Os10g40650, LOC_Os10g40730, LOC_Os10g41020,
LOC_Os10g41030, LOC_Os10g41050, LOC_Os10g41190, LOC_Os10g41224, LOC_Os10g41340, LOC_Os10g41370, LOC_Os10g41380, LOC_Os10g41390, LOC_Os10g41400, LOC_Os10g41410, LOC_Os10g41470, LOC_Os10g41520, LOC_Os10g41550, LOC_Os10g41580, LOC_Os10g41710, LOC_Os10g41930, LOC_Os10g41940, LOC_Os10g41960, LOC_Os10g42090, LOC_Os10g42100, LOC_Os10g42110, LOC_Os10g42130, LOC_Os10g42190, LOC_Os10g42240, LOC_Os10g42250,
LOC_Os10g42410, LOC_Os10g42500, LOC_Os10g42540, LOC_Os10g42550, LOC_Os10g42660, LOC_Os10g42700, LOC_Os10g42710, LOC_Os10g42840, LOC_Os10g42860, LOC_Os10g42940, LOC_Os10g42960, LOC_Os10g43040, LOC_Os10g43050, LOC_Os11g01170, LOC_Os11g01300, LOC_Os11g01340, LOC_Os11g01450, LOC_Os11g01530, LOC_Os11g01594, LOC_Os11g01600, LOC_Os11g01740, LOC_Os11g02130, LOC_Os11g02240, LOC_Os11g02300, LOC_Os11g02350,
LOC_Os11g02379, LOC_Os11g02389, LOC_Os11g02600, LOC_Os11g02730, LOC_Os11g02760, LOC_Os11g03130, LOC_Os11g03370, LOC_Os11g03400, LOC_Os11g03410, LOC_Os11g03470, LOC_Os11g03580, LOC_Os11g03920, LOC_Os11g04070, LOC_Os11g04104, LOC_Os11g04174, LOC_Os11g04200, LOC_Os11g04370, LOC_Os11g04390, LOC_Os11g04409, LOC_Os11g04560, LOC_Os11g04730, LOC_Os11g04954, LOC_Os11g04990, LOC_Os11g05010, LOC_Os11g05050,
LOC_Os11g05080, LOC_Os11g05110, LOC_Os11g05120, LOC_Os11g05170, LOC_Os11g05180, LOC_Os11g05290, LOC_Os11g05370, LOC_Os11g05410, LOC_Os11g05494, LOC_Os11g05552, LOC_Os11g05556, LOC_Os11g05562, LOC_Os11g05570, LOC_Os11g05719, LOC_Os11g05860, LOC_Os11g05870, LOC_Os11g05990, LOC_Os11g06240, LOC_Os11g06340, LOC_Os11g06390, LOC_Os11g06650, LOC_Os11g06720, LOC_Os11g06740, LOC_Os11g06750, LOC_Os11g06860,
LOC_Os11g06890, LOC_Os11g06980, LOC_Os11g07020, LOC_Os11g07100, LOC_Os11g07440, LOC_Os11g07450, LOC_Os11g07670, LOC_Os11g07670.1, LOC_Os11g07680.1, LOC_Os11g07916, LOC_Os11g07940, LOC_Os11g07960, LOC_Os11g08110, LOC_Os11g08380, LOC_Os11g09170, LOC_Os11g09280, LOC_Os11g09350, LOC_Os11g09710, LOC_Os11g09864, LOC_Os11g10050, LOC_Os11g10100, LOC_Os11g10340, LOC_Os11g10400, LOC_Os11g10470, LOC_Os11g10530,
LOC_Os11g10540, LOC_Os11g11020, LOC_Os11g11100, LOC_Os11g11110, LOC_Os11g11370, LOC_Os11g11390, LOC_Os11g11780, LOC_Os11g11890, LOC_Os11g11980, LOC_Os11g12290, LOC_Os11g13420, LOC_Os11g13670, LOC_Os11g13694, LOC_Os11g13800, LOC_Os11g13810, LOC_Os11g13880, LOC_Os11g13890, LOC_Os11g13940, LOC_Os11g14010, LOC_Os11g14130, LOC_Os11g14140, LOC_Os11g14170, LOC_Os11g14190, LOC_Os11g14230, LOC_Os11g14525,
LOC_Os11g14990, LOC_Os11g16290, LOC_Os11g16320, LOC_Os11g16370, LOC_Os11g16410, LOC_Os11g16420, LOC_Os11g16550, LOC_Os11g16924, LOC_Os11g17799, LOC_Os11g18170, LOC_Os11g18770, LOC_Os11g18830, LOC_Os11g18947, LOC_Os11g18990, LOC_Os11g19100, LOC_Os11g19290, LOC_Os11g19460, LOC_Os11g19700, LOC_Os11g19764, LOC_Os11g20330, LOC_Os11g20689, LOC_Os11g20790, LOC_Os11g21804, LOC_Os11g21990, LOC_Os11g22396,
LOC_Os11g23790, LOC_Os11g23824.1, LOC_Os11g24070, LOC_Os11g24610, LOC_Os11g25454, LOC_Os11g25780, LOC_Os11g25860, LOC_Os11g25980, LOC_Os11g26030, LOC_Os11g26150, LOC_Os11g26760, LOC_Os11g26780, LOC_Os11g26790, LOC_Os11g26850, LOC_Os11g26890, LOC_Os11g26910, LOC_Os11g27400, LOC_Os11g27540, LOC_Os11g28130, LOC_Os11g28300, LOC_Os11g28340, LOC_Os11g28350, LOC_Os11g28470, LOC_Os11g28480, LOC_Os11g28600,
LOC_Os11g28980, LOC_Os11g28990, LOC_Os11g29140, LOC_Os11g29190, LOC_Os11g29370, LOC_Os11g29380, LOC_Os11g29700, LOC_Os11g30410, LOC_Os11g30600, LOC_Os11g30760, LOC_Os11g31070, LOC_Os11g31650, LOC_Os11g31900, LOC_Os11g32030, LOC_Os11g32100, LOC_Os11g32240, LOC_Os11g32320, LOC_Os11g32480, LOC_Os11g32500, LOC_Os11g32510, LOC_Os11g32750, LOC_Os11g32880, LOC_Os11g33240, LOC_Os11g33270, LOC_Os11g34080,
LOC_Os11g34140, LOC_Os11g34230, LOC_Os11g34350, LOC_Os11g34360, LOC_Os11g34390, LOC_Os11g34450, LOC_Os11g34460, LOC_Os11g34770, LOC_Os11g34850, LOC_Os11g34940, LOC_Os11g35020, LOC_Os11g35040, LOC_Os11g35080, LOC_Os11g35090, LOC_Os11g36050, LOC_Os11g36200, LOC_Os11g36340, LOC_Os11g36440, LOC_Os11g36470, LOC_Os11g36480, LOC_Os11g36740, LOC_Os11g37060, LOC_Os11g37080, LOC_Os11g37130, LOC_Os11g37330,
LOC_Os11g37510, LOC_Os11g37640, LOC_Os11g37890, LOC_Os11g38160, LOC_Os11g38650, LOC_Os11g38870, LOC_Os11g38920, LOC_Os11g38959, LOC_Os11g38964, LOC_Os11g38990, LOC_Os11g39220, LOC_Os11g39370, LOC_Os11g40090, LOC_Os11g40140, LOC_Os11g40150, LOC_Os11g40200, LOC_Os11g40500, LOC_Os11g40510, LOC_Os11g41130, LOC_Os11g41150, LOC_Os11g41160, LOC_Os11g41875, LOC_Os11g41900, LOC_Os11g41990, LOC_Os11g42000,
LOC_Os11g42410, LOC_Os11g42550, LOC_Os11g42850, LOC_Os11g43404, LOC_Os11g43490, LOC_Os11g43600, LOC_Os11g43620, LOC_Os11g43750, LOC_Os11g43890, LOC_Os11g43900, LOC_Os11g44340, LOC_Os11g44680, LOC_Os11g44920, LOC_Os11g44940, LOC_Os11g45790, LOC_Os11g47039, LOC_Os11g47520, LOC_Os11g47574, LOC_Os11g47590, LOC_Os11g47610, LOC_Os11g47630, LOC_Os11g47760, LOC_Os11g48020, LOC_Os11g48040, LOC_Os11g48080,
LOC_Os12g01260, LOC_Os12g01390, LOC_Os12g01400, LOC_Os12g01480, LOC_Os12g01500, LOC_Os12g01510, LOC_Os12g01530, LOC_Os12g01680, LOC_Os12g01740, LOC_Os12g01744, LOC_Os12g01950, LOC_Os12g02120, LOC_Os12g02200, LOC_Os12g02250, LOC_Os12g02300, LOC_Os12g02310, LOC_Os12g02370, LOC_Os12g02440, LOC_Os12g02589, LOC_Os12g02690, LOC_Os12g02730, LOC_Os12g02810, LOC_Os12g02830, LOC_Os12g03050, LOC_Os12g03060,
LOC_Os12g03090, LOC_Os12g03190, LOC_Os12g03360, LOC_Os12g03500, LOC_Os12g03740, LOC_Os12g03800, LOC_Os12g03822, LOC_Os12g03880, LOC_Os12g03990, LOC_Os12g04010, LOC_Os12g04160, LOC_Os12g04210, LOC_Os12g04360, LOC_Os12g04480, LOC_Os12g04510, LOC_Os12g04740, LOC_Os12g04790, LOC_Os12g04924, LOC_Os12g05000, LOC_Os12g05040, LOC_Os12g05050, LOC_Os12g05090, LOC_Os12g05110, LOC_Os12g05260.1, LOC_Os12g05410,
LOC_Os12g05430, LOC_Os12g05650, LOC_Os12g05715, LOC_Os12g05770, LOC_Os12g05780, LOC_Os12g06100, LOC_Os12g06260, LOC_Os12g06280, LOC_Os12g06290, LOC_Os12g06380, LOC_Os12g06440, LOC_Os12g06490, LOC_Os12g06510, LOC_Os12g06610, LOC_Os12g06740, LOC_Os12g06810, LOC_Os12g07010, LOC_Os12g07020, LOC_Os12g07030, LOC_Os12g07050, LOC_Os12g07220, LOC_Os12g07260, LOC_Os12g07270, LOC_Os12g07350, LOC_Os12g07380,
LOC_Os12g07490, LOC_Os12g07710, LOC_Os12g07720, LOC_Os12g07740, LOC_Os12g07780, LOC_Os12g07820, LOC_Os12g07880, LOC_Os12g07950, LOC_Os12g08090.1, LOC_Os12g08210, LOC_Os12g08230, LOC_Os12g08260, LOC_Os12g08564, LOC_Os12g08730, LOC_Os12g08770, LOC_Os12g08920, LOC_Os12g09000, LOC_Os12g09089, LOC_Os12g09280, LOC_Os12g09290, LOC_Os12g09580, LOC_Os12g09590, LOC_Os12g09620, LOC_Os12g10510, LOC_Os12g10650,
LOC_Os12g10720, LOC_Os12g10730, LOC_Os12g10784, LOC_Os12g11830, LOC_Os12g12115, LOC_Os12g12170, LOC_Os12g12334, LOC_Os12g12360, LOC_Os12g12370, LOC_Os12g12850, LOC_Os12g12880, LOC_Os12g12950, LOC_Os12g13320, LOC_Os12g13380, LOC_Os12g13400, LOC_Os12g13460, LOC_Os12g13674, LOC_Os12g13950, LOC_Os12g14080, LOC_Os12g14110, LOC_Os12g15222, LOC_Os12g15505, LOC_Os12g15590, LOC_Os12g16410, LOC_Os12g16524,
LOC_Os12g17070, LOC_Os12g17600, LOC_Os12g17830, LOC_Os12g17880, LOC_Os12g17910, LOC_Os12g18110, LOC_Os12g18200, LOC_Os12g18770, LOC_Os12g18860, LOC_Os12g18880, LOC_Os12g19381, LOC_Os12g19590, LOC_Os12g21798, LOC_Os12g22030, LOC_Os12g22145, LOC_Os12g23190, LOC_Os12g23200, LOC_Os12g23700, LOC_Os12g24250, LOC_Os12g25090, LOC_Os12g25120, LOC_Os12g25210, LOC_Os12g25490, LOC_Os12g25630, LOC_Os12g25660,
LOC_Os12g25700, LOC_Os12g25710, LOC_Os12g26220, LOC_Os12g26880, LOC_Os12g27335, LOC_Os12g28270, LOC_Os12g28590, LOC_Os12g28770, LOC_Os12g29208, LOC_Os12g29340, LOC_Os12g29344, LOC_Os12g29430, LOC_Os12g29550, LOC_Os12g29670, LOC_Os12g29760, LOC_Os12g29990, LOC_Os12g30030, LOC_Os12g30060, LOC_Os12g30510, LOC_Os12g30540, LOC_Os12g31370, LOC_Os12g31450, LOC_Os12g31640, LOC_Os12g31780.1, LOC_Os12g31800,
LOC_Os12g31830, LOC_Os12g31850, LOC_Os12g32180, LOC_Os12g32240, LOC_Os12g32250, LOC_Os12g32280, LOC_Os12g32284, LOC_Os12g32374, LOC_Os12g32380, LOC_Os12g32620, LOC_Os12g32950, LOC_Os12g32970, LOC_Os12g32986, LOC_Os12g32992, LOC_Os12g33240, LOC_Os12g34148, LOC_Os12g34350, LOC_Os12g34389, LOC_Os12g34440, LOC_Os12g34510, LOC_Os12g34874, LOC_Os12g34890, LOC_Os12g34980, LOC_Os12g34990, LOC_Os12g35040,
LOC_Os12g35270, LOC_Os12g35320, LOC_Os12g35350, LOC_Os12g35570, LOC_Os12g35580, LOC_Os12g35630, LOC_Os12g35940, LOC_Os12g36060, LOC_Os12g36180, LOC_Os12g36194, LOC_Os12g36210, LOC_Os12g36220, LOC_Os12g36430, LOC_Os12g36610, LOC_Os12g36640, LOC_Os12g36860, LOC_Os12g36880, LOC_Os12g36930, LOC_Os12g37060, LOC_Os12g37370, LOC_Os12g37400, LOC_Os12g37419, LOC_Os12g37550, LOC_Os12g37590, LOC_Os12g37610,
LOC_Os12g37630, LOC_Os12g37710, LOC_Os12g37760, LOC_Os12g37770, LOC_Os12g37850, LOC_Os12g37870, LOC_Os12g37900, LOC_Os12g37910, LOC_Os12g37939, LOC_Os12g37960, LOC_Os12g38000, LOC_Os12g38120, LOC_Os12g38140, LOC_Os12g38170, LOC_Os12g38270, LOC_Os12g38310, LOC_Os12g38640, LOC_Os12g38650, LOC_Os12g38689, LOC_Os12g38760, LOC_Os12g39180, LOC_Os12g39220, LOC_Os12g39310, LOC_Os12g39370, LOC_Os12g39380,
LOC_Os12g39420, LOC_Os12g39860, LOC_Os12g39980, LOC_Os12g40115, LOC_Os12g40180, LOC_Os12g40380, LOC_Os12g40500, LOC_Os12g40530, LOC_Os12g40540, LOC_Os12g40560, LOC_Os12g40790, LOC_Os12g41060, LOC_Os12g41190, LOC_Os12g41220, LOC_Os12g41230, LOC_Os12g41250, LOC_Os12g41400, LOC_Os12g41500, LOC_Os12g41550, LOC_Os12g41700, LOC_Os12g41715, LOC_Os12g41760, LOC_Os12g41830, LOC_Os12g41930, LOC_Os12g42090,
LOC_Os12g42180, LOC_Os12g42210, LOC_Os12g42230, LOC_Os12g42370, LOC_Os12g42420, LOC_Os12g42739, LOC_Os12g42876, LOC_Os12g42884, LOC_Os12g42910, LOC_Os12g42980, LOC_Os12g43090, LOC_Os12g43100, LOC_Os12g43130, LOC_Os12g43363, LOC_Os12g43370, LOC_Os12g43504, LOC_Os12g43560, LOC_Os12g43600, LOC_Os12g43670, LOC_Os12g43750, LOC_Os12g43830, LOC_Os12g44020, LOC_Os12g44060, LOC_Os12g44090, LOC_Os12g44150,
LOC_Os12g44180, LOC_Os12g44310, LOC_Os12g44320, LOC_Os12g44330, LOC_Os12g44370, LOC_Os12g44390, Os01g0181300, Os01g0666900, Os01g0800800, Os02g0108100, Os02g0205100, Os02g0501350, Os02g0718050, Os02g0724300, Os02g0779500, Os02g0825650, Os03g0124800, Os03g0167100, Os03g0307500, Os04g0169500, Os04g0345100, Os04g0480400, Os04g0651700, Os05g0192100, Os05g0227100,
Os05g0282900, Os05g0291600, Os05g0328000, Os05g0439100, Os05g0588300, Os06g0139200, Os06g0158850, Os06g0303800, Os06g0331500, Os06g0536200, Os08g0331000, Os09g0272600, Os09g0397800, Os09g0483400, Os10g0155200, Os10g0156300, Os10g0159300, Os10g0335000, Os11g0133900, Os11g0311100, Os11g0471100, Os11g0636600, Os12g0439201, Os12g0447000, Os12g0578300,
Os12g0583400, OsCDT5, OsGELP106, OsIDD10, OsNPF8.1, OsRALF-32, OsRALF-42, PRX112
